Disease: Palmoplantar keratoderma-esophageal carcinoma syndrome
Species: Homo sapiens
Database: Orphanet rare diseases and associated genes
Description: A rare genetic disease characterized by thickening of the skin on palms and soles restricted to areas of weight bearing and/or friction (focal, non-epidermolytic palmoplantar keratoderma) and oral and esophageal leukokeratosis, associated with a very high lifetime risk of developing squamous cell carcinoma of the esophagus. The skin lesions appear in childhood and can be complicated by fissuring and infection.
Identifier: ORPHA:2198
Parent terms: is a Rare gastroesophageal disease; is a Autosomal dominant disease associated with focal palmoplantar keratoderma as a major feature; is a Inherited cancer-predisposing syndrome; is a Genetic gastro-esophageal disease

Associated genes (1):
- RHBDF2 (rhomboid 5 homolog 2): disease-causing germline mutation(s) (gain of function), PMID:22265016
